microRNA set: AGCCGCC
Species: Homo sapiens
Database: miEAA, miRBase Seed family mature

microRNAs (1):
hsa-miR-6746-3p
